Organism: Schizosaccharomyces pombe
Source: PomBase single-locus phenotype annotations

Genes whose perturbation gives this phenotype (3):
- arp1 (centractin family actin-like protein Arp1): arp1delta (deletion, microscopy) PMID:25736293
- dhc1 (dynein heavy chain, minus-end directed microtubule motor Dhc1): dhc1-P1 (amino_acid_mutation, Not assayed or wild type, microscopy) PMID:25736293
- num1 (dynein-anchoring factor Num1): num1delta (deletion, microscopy) PMID:25736293

Phenotype: abnormal maintenance of protein location in cell cortex of cell tip during karyogamy
A cell phenotype in which a protein is localized to the cell cortex of the cell tip during karyogamy involved in conjugation with cellular fusion, but does not remain there continuously.
Identifier: FYPO:0005990
Synonyms: abnormal maintenance of protein localization in cell cortex of cell tip during karyogamy; abnormal maintenance of protein location in cell cortex of cell tip during karyogamy involved in conjugation with cellular fusion; abnormal maintenance of protein location in cell cortex of cell tip during nuclear fusion during mating; unstable protein localisation to cell cortex of cell tip during karyogamy; unstable protein localization to cell cortex of cell tip during karyogamy
Parent terms: is a abnormal protein localization during mating
